Organism: Homo sapiens
Source: miEAA, miRPathDB GO Molecular function mature

microRNAs (2):
hsa-miR-6809-3p hsa-miR-3650

microRNA set: calcium channel regulator activity
